Disease: Pulmonary Cystic Fibrosis
Species: Homo sapiens
Database: DisGeNET, all sources
UMLS: C0392164
Class: Disease or Syndrome

Score 0.3 or more (9):
CFTR, TGFB1, ENG, FCGR2A, SCNN1A, SCNN1B, SCNN1G, TNFRSF1A, DCTN4

Score below 0.1, mostly text-mined (44):
- CXCL8 (C-X-C motif chemokine ligand 8)
- TLE5 (TLE family member 5, transcriptional modulator)
- EDNRA (endothelin receptor type A)
- MBL2 (mannose binding lectin 2)
- MPO (myeloperoxidase)
- MIR155 (microRNA 155)
- ADRA1A (adrenoceptor alpha 1A)
- ADRA2B (adrenoceptor alpha 2B)
- GRK2 (G protein-coupled receptor kinase 2)
- AGTR2 (angiotensin II receptor type 2)
- BRS3 (bombesin receptor subtype 3)
- CDC25C (cell division cycle 25C)
- CDKN1A (cyclin dependent kinase inhibitor 1A)
- CHI3L1 (chitinase 3 like 1)
- CYP2C19 (cytochrome P450 family 2 subfamily C member 19)
- ETV5 (ETS variant transcription factor 5)
- GABPA (GA binding protein transcription factor subunit alpha)
- GPR42 (G protein-coupled receptor 42)
- IFRD1 (interferon related developmental regulator 1)
- IL1B (interleukin 1 beta)
- CXCR1 (C-X-C motif chemokine receptor 1)
- CXCR2 (C-X-C motif chemokine receptor 2)
- IRF1 (interferon regulatory factor 1)
- KCNMA1 (potassium calcium-activated channel subfamily M alpha 1)
- LIPE (lipase E, hormone sensitive type)
- MUC5AC (mucin 5AC, oligomeric mucus/gel-forming)
- NFE2L2 (NFE2 like bZIP transcription factor 2)
- NOS3 (nitric oxide synthase 3)
- PPARG (peroxisome proliferator activated receptor gamma)
- CXCL5 (C-X-C motif chemokine ligand 5)
- SSTR4 (somatostatin receptor 4)
- TLR1 (toll like receptor 1)
- TLR2 (toll like receptor 2)
- TLR5 (toll like receptor 5)
- TNF (tumor necrosis factor)
- ZFP36 (ZFP36 zinc finger CCCH-type)
- LPAR2 (lysophosphatidic acid receptor 2)
- FAM13A (family with sequence similarity 13 member A)
- CXCR6 (C-X-C motif chemokine receptor 6)
- MBL3P (mannose-binding lectin family member 3, pseudogene)
- BPIFA1 (BPI fold containing family A member 1)
- SLC12A9 (solute carrier family 12 member 9)
- ACKR3 (atypical chemokine receptor 3)
- BPIFB1 (BPI fold containing family B member 1)
